Organism: Homo sapiens
Source: Harmonizome dataset HPO Gene-Disease Associations
Set type: phenotype
Association: gene-phenotype associations by mapping disease genes to disease phenotypes
Measurement: association by data aggregation

Genes (173):
GTF2I, SNX10, TGFB1, CC2D2A, PLOD2, DYM, ANTXR2, ARSB, BCR, COL2A1, NSD1, TMEM231, GALNS, COL11A2, SETBP1, GJA1, TMEM67, CBS, IFT122, CYP19A1, P3H1, COL9A3, HPGD, CCN6, OCRL,
SOX9, GTF2IRD1, PEPD, SLCO5A1, GLB1, HBB, ORC6, VPS13B, LEMD3, EVC2, SKI, PTDSS1, FLNB, SULF1, MTAP, FLNA, WDR35, WNT7A, COL9A2, TBXAS1, ZBTB20, FGFR1, FGFR3, CEP290, SH3PXD2B,
IDUA, FAM111A, PHEX, TNFSF11, RFC2, ATP7A, BMPR1B, IFT172, TRPS1, RPS6KA3, BPNT2, EHHADH, TNFRSF11B, LBR, WDPCP, BAZ1B, TMEM165, PTH1R, SLC34A3, COL1A2, TRPV4, SOST, ZMPSTE24, CRKL, MAN2B1,
CANT1, GDF5, KIF22, SHOX, EIF2AK3, ESCO2, TCIRG1, RNU4ATAC, POR, SERPINH1, DYNC2H1, SLCO2A1, ELN, TMEM216, BRAF, ORC1, KRAS, MAP2K2, LIMK1, CLCN5, RAB23, SHH, ACAN, B3GALT6, MATN3,
MAPK1, B9D1, TCTN2, C12orf57, ANO5, PYCR1, LMBR1, MAP2K1, COL10A1, COL1A1, SCARF2, GNPTG, CTNS, LIFR, NEK8, MPST, VDR, PCYT1A, FGFR2, CTC1, CYP27B1, RBM8A, TCTN3, RECQL4, FAM20C,
HSPG2, SMOC1, ALPL, MMP13, EVC, CYP2R1, DYNC2I1, COL11A1, TBL2, ATRX, CRTAP, NPR2, HOXA11, RPGRIP1, B2M, RPGRIP1L, B3GAT3, RMRP, EXT2, COMP, NF1, CLCN7, WDR19, MMP9, CLIP2,
NFIX, RAB33B, PCNT, NOTCH2, KIF7, FBN1, IHH, BCOR, RUNX2, CA2, NKX3-2, PTPN11, IFT43, EXT1, PAPSS2, LMNA, FKBP10, B9D2, LRP5, CHST3, COL9A1, SLC26A2, MKS1

Gene set: abnormal diaphysis morphology
An abnormality of the structure or form of the diaphysis, i.e., of the main or mid-section (shaft) of a long bone. (Human Phenotype Ontology, HP_0000940)
Link: http://compbio.charite.de/hpoweb/showterm?id=HP:0000940
